Set: GOMF_KINASE_ACTIVATOR_ACTIVITY
Species: Mus musculus
Database: MSigDB 2026.2.Mm, GO molecular function
Description: kinase activator activity
Exact source: GO:0019209

Members (167):
Abi1, Abl1, Acsl1, Acvr2b, Adipoq, Afap1l2, Agap2, Agrn, Ajuba, Alk, Alkal1, Alkal2, Als2, Angpt4, Areg, Atg13, Axin1, Bcl10, Bmp2, Bmp4, Bmp7, Btc, Cab39, Cab39l, Calm1,
Calm2, Calm3, Ccdc88a, Ccl5, Ccnb1, Ccnd1, Ccnd2, Ccnd3, Ccnk, Ccnq, Ccnt1, Ccnt2, Ccny, Ccnyl1, Cd24a, Cd40lg, Cdk5r1, Cdk5r2, Cimap3, Cks1b, Cks2, Dab2ip, Daxx, Dazap2, Dbf4,
Ddx3x, Dele1, Dgkq, Dusp19, Eef1a1, Efnb2, Egf, Egfr, Epo, Erbb3, Ercc6, Ereg, Etaa1, Fam20a, Fermt2, Fgf13, Gcn1, Gdf2, Ghr, Ghrl, Gprc5a, Gprc5b, Gprc5c, Gprc5d, Grem1,
Grm5, Hbegf, Hmgb1, Htr2a, Igf1, Igf2, Igtp, Il6st, Insr, Iqgap1, Irgm1, Irgm2, Itsn1, Lamtor3, Lgals9, Ltf, Ltk, Malt1, Map2k1, Map2k2, Map3k12, Map3k13, Map3k20, Mapk8ip2, Mapre3,
Mlst8, Mnat1, Mob1a, Mob1b, Mob2, Mob3a, Mob3b, Mob3c, Mstn, Mt3, Mtcp1, Nbn, Nckap1l, Nek9, Ngf, Nrg1, P2rx7, Pak2, Parp16, Parp6, Parp8, Pde8a, Pik3ca, Pik3r1, Pim1,
Prkag2, Prkcd, Prkra, Rab29, Rad50, Ranbp2, Rgcc, Rheb, Rhebl1, Rictor, Rplp1, Rplp1rt, Rptor, Samd15, Sav1, Slc27a1, Spdya, Spry2, Stap1, Stk11, Strada, Stradb, Tab1, Taok1, Tcl1,
Tcl1b1, Tcl1b2, Tcl1b3, Tcl1b4, Tcl1b5, Tex24, Tgfb1, Tgfbr2, Tnks1bp1, Tom1l1, Topbp1, Tpx2, Trem2, Vac14, Vegfa, Wnk1, Wnt11
